GO term: RNA-directed RNA polymerase activity
Species: Danio rerio
Database: Gene Ontology annotations
Description: Catalysis of the reaction: nucleoside triphosphate + RNA(n) = diphosphate + RNA(n+1); uses an RNA template, i.e. the catalysis of RNA-template-directed extension of the 3'-end of an RNA strand by one nucleotide at a time.
Identifier: GO:0003968
Synonyms: RdRP activity; RNA nucleotidyltransferase (RNA-directed) activity; RNA-dependent RNA polymerase activity; RNA-dependent RNA replicase activity; RNA-directed 5'-3' RNA polymerase activity
Parent terms: is a 5'-3' RNA polymerase activity
Aspect: molecular function
Evidence codes: IEA electronic annotation

Genes annotated directly (1):
- polr2a (RNA polymerase II subunit A): enables, IEA
